thiamine pyrophosphate binding
Macaca mulatta, Gene Ontology annotations

Binding to thiamine pyrophosphate, the diphosphoric ester of thiamine. Acts as a coenzyme of several (de)carboxylases, transketolases, and alpha-oxoacid dehydrogenases.

Identifier: GO:0030976
Synonyms: aneurine pyrophosphate binding; cocarboxylase binding; diphosphothiamin binding; thiamin pyrophosphate binding; TPP binding
Parent terms: is a vitamin binding; is a anion binding; is a cation binding; is a quaternary ammonium group binding; is a heterocyclic compound binding; is a sulfur compound binding
Aspect: molecular function
Evidence codes: IBA biological aspect of ancestor; IEA electronic annotation

Genes annotated directly (4):
- HACL1 (2-hydroxyacyl-CoA lyase 1): enables, IEA; IBA
- TKT (transketolase): enables, IBA
- TKTL1 (transketolase like 1): enables, IBA
- TKTL2 (transketolase like 2): enables, IBA

Genes annotated directly: enables, IEA (5):
OGDHL, OGDH, DHTKD1, HACL2, SEC61A2
